Structure: adult proximal lamina satellite glial cell
Species: Drosophila melanogaster
Database: Alliance of Genome Resources curated wild-type expression
Description: Glial cell found in the proximal part of the cell body rind of the lamina. It is located in a layer between the distal satellite glial cells and the epithelial glial cells (Kremer et al., 2017). It originates from the outer optic anlage of the larva (Edwards et al., 2012). They are thin and dense, having a smaller size and more variable orientation along the anterior-posterior axis than the distal lamina satellite glia (Kremer et al., 2017). These glial cells invest the photoreceptor axon bundles and the necks of monopolar neurons (Edwards and Meinertzhagen, 2010). On their distal surface, they form pockets for the neuronal cell bodies, on their proximal surface, they send protrusions into the neuropil (Kremer et al., 2017). There is approximately one proximal satellite glial cell for every 2-3 groups of monopolar cell bodies (Edwards et al., 2012) and around 250 of these cells per optic lobe (Kremer et al., 2017).
Identifier: FBbt:00100524
Synonyms: adult lamina proximal cortex glial cell; L-pCG
Parent terms: is a adult lamina satellite glial cell; is a anterior ectoderm derivative

Genes expressed here (1):
- Gli (Gliotactin): (adult stage, in situ reporter) PMID:22351615; (pharate adult stage, in situ reporter) PMID:22351615
